MGI Mammalian Phenotype 2017
Organism: Mus musculus
Source: Enrichr
Each entry lists genes associated with a phenotype.

MP:0004383 absent interparietal bone: Ski, Hectd1, Scube1, Hhat, Apaf1, Tcof1, Gtf2ird1, Tfap2a
MP:0004385 interparietal bone hypoplasia: Gja1, Wdr19, Runx2
MP:0004386 enlarged interparietal bone: Nell1, Npr2, Dnmt3b, Cacna1s, Fgfr3
MP:0004387 abnormal prechordal plate morphology: Zic2, Ovol2, Lias, Hira
MP:0004388 absent prechordal plate: Cnbp, Ssbp3, Cripto
MP:0004397 absent cochlear inner hair cells: Srrm4, Clrn1, Tmprss3, KCNE1B
MP:0004403 absent cochlear outer hair cells: Acan, Clrn1, Fgfr1, Tmprss3, Slc12a7, Cys1, KCNE1B
MP:0004407 increased cochlear hair cell number: Vangl2, Cdkn1b, Nr2f1
MP:0004408 decreased cochlear hair cell number: Whrn, Naglu, Myo3a, Cdh23, Fgf20, Mir96, Slc26a4, Igf1r
MP:0004410 absent endocochlear potential: Kcnj10, Kit, Gjb6, Atp6v0a4, Foxi1, Slc26a4
MP:0004413 absent cochlear microphonics: Pou1f1, Whrn, Chd7, Myo7a, Ush1g, Slc26a5, Alg10
MP:0004414 decreased cochlear microphonics: Thrb, Clrn1, Tecta
MP:0004415 abnormal cochlear nerve compound action potential: Otoa, Thrb, Cdh23, Myo7a, Atp2b2
MP:0004416 absent cochlear nerve compound action potential: Sox2, Whrn, Myo6, Slc17a8, Mir96
MP:0004419 absent parietal bone: Ski, Hhat, Apaf1, Tcof1, Gtf2ird1, Disp1, Tfap2a
MP:0004420 parietal bone hypoplasia: Bnc2, Itgb1bp1, Wdr19
MP:0004427 abnormal vestibular labyrinth morphology: Ntrk2, Eya1, Lmx1a, Kcnq1, Tbx10, Slc4a11, S1pr2
MP:0004428 abnormal type I vestibular cell: Grxcr1, Ntrk2, Cacng2
MP:0004431 abnormal hair cell mechanoelectric transduction: Tmc1, Adgrv1, Ptprq, Cdh23, Atp2b2, Ush1g, Pls1, Ush1c
MP:0004432 abnormal cochlear hair cell physiology: Tmc2, Cdkn2d, Cdh23, Clrn1
MP:0004433 abnormal cochlear inner hair cell physiology: Hpn, Thrb, Pax8, Kcnma1, Slc17a8, Bsn, Otof
MP:0004438 abnormal vestibular hair cell physiology: Myo1c, Clrn1, Atp2b2
MP:0004439 absent Meckel's cartilage: Dlx5, Dlx6, Ece1
MP:0004444 small supraoccipital bone: Dmrt2, Npr2, Bmper, Psip1, Msx2
MP:0004445 small exoccipital bone: Hhat, Psip1, Nkx3-2
MP:0004447 small basioccipital bone: Ski, Tbx15, Hhat, Wnt9a, Ltbp1, Fgfrl1
MP:0004449 absent presphenoid bone: Foxc2, Apaf1, Lmo4, Tmem107, Ptch1, Irf6, Gli2, Fgfr2
MP:0004450 presphenoid bone hypoplasia: Gsc, Mn1, Mks1
MP:0004453 abnormal pterygoid bone morphology: Zeb1, Dlx2, Foxf2, Hand2, Fgfr1, Otx2
MP:0004458 absent alisphenoid bone: Prrx1, Ift140, Mn1
MP:0004460 alisphenoid bone hypoplasia: Prrx1, Ptch1, Mn1
MP:0004463 basisphenoid bone foramen: Cdon, Pkdcc, Tmem107, Bmper, Bmp7, Gli3
MP:0004466 short cochlear outer hair cells: Pou1f1, Myo7a, Ush1g, Slc26a5
MP:0004467 absent zygomatic bone: Prrx1, Foxi3, Pou3f3
MP:0004470 small nasal bone: Gja1, Npr2, Msx1, Gusb
MP:0004472 broad nasal bone: Psip1, Ror2, Frem1
MP:0004476 absent palatine bone: Mnt, Dph1, Ift140
MP:0004478 increased testicular teratoma incidence: Kitl, Cop1, Trp53
MP:0004480 abnormal round window morphology: Pax8, Fgfr1, Rpl38
MP:0004490 type IV spiral ligament fibrocyte degeneration: Gabrb3, Gabrb2, Grid1
